Transcription factor: ZNF79 (zinc finger protein 79)
Species: Homo sapiens
Database: ChEA3 tissue library, osteoblast
Content: genes co-expressed with the factor in samples of this tissue

Co-expressed genes (300):
AMBRA1, MOCS3, ACSL5, DVL2, ACO1, DHX8, IRF2BP1, VPS51, SNAI3, ATG2A, EXOC7, RBM14-RBM4, DHRSX, UBE2Q2P16, ATG7, TESK2, ZNF792, ZC3H10, DDB1, GABPB1, TYSND1, KBTBD4, PRMT7, RBBP4P1, ACSS2,
TFIP11, CTC1, ARFGAP2, VPS18, ZNF687, RETREG3, TMEM86A, CLPB, LGR6, GUCD1, DNAJB12, SPATA12, AMFR, SCAP, WDR24, TRMT44, CD38, CMTR1, ZNF747, IP6K1, ARMC5, C19orf67, ZFAT, MVP, AC009133.22,
SLC44A3, C14orf93, H2BC21, BANP, ZNF496, PTDSS2, IRF2, COG2, ARHGEF28, CNP, SAMD11P1, PARD3, RGPD5, CEP295NL, DDX28, GTF3C3, USP54, SPATA2L, H2BC6, TMEM229B, PFKM, CTD-2381F24.1, ASB13, H4C8, USP19,
ZNF552, NECAP2, ZNF346, CTDP1, ARHGEF18, AOX1, H2AC7, RNF213, SNAP47, AC140076.1, PELI3, SMPD2, KLHL22, ZNF415P1, RAF1P1, ZNFX1, CASTOR2, COG8, SHPK, H2BC4, INTS4, ARSL, MCOLN2, TAF6L, RP11-193I22.2,
TPST1, CDKAL1, H2AC6, MICU1, HSPBAP1, RP11-458D21.5, MTMR14, ADH5, RELL1, HPS6, NCOA4, EML2, CLDN23, RP11-449H3.3, CORO1B, ACSF2, TRIM27, TMCO4, NHLRC4, ALG12, CDH5, SBF1, LRRC47, TGS1, TUBGCP2,
MTCO1P19, RETREG2, UNC45A, JADE2, BRAT1, FRAT1, UNC93B1, ABCB7, RASSF10, STAT5A, ZC3H12A, CPNE1, ZNF282, RP11-686G8.1, ARRB1, PLEKHM2, DCAF11, RP11-697N18.3, GNL3L, XAB2, ZNF500, GSDMD, SMCR8, CDS2, ZFYVE26,
CDK9, SYS1, PTCD3, LSS, TRIM35, TRAF7, LRRTM2, RP1-34B20.21, RP11-162A12.3, NUTM2B, SDHA, MRPS27, CDKL4, TEX14, H3-7, RPL7P11, COQ8A, RP11-154D3.1, H2AC16, YPEL4, VPS33A, RP11-486G15.1, C4BPAP2, RLIMP1, RPUSD2,
RP11-1415C14.4, RP11-420B22.2, PEX5, NAIF1, BTD, COG4, SPIDR, COX15, TTC5, FASN, AP5S1, PSMD10P3, JMJD7, GPR162, THEM6, SSXP10, H2AC14, H2BC10, ZSWIM1, AIG1, ELP3, MTRNR2L3, MTRNR2L13, H2BC13, RNF31,
KCNJ2, VPS11, CLUHP3, CIAO3, MTRNR2L10, TRIM17, ZBTB32, MTRNR2L8, H2AC17, RP11-201O14.1, TNPO1P1, CYP27A1, SLC35E2A, RP11-21M7.2, INTS5, LARP4P, RAB37, DDX18P5, H4C4, AC004945.1, NFU1P2, TRAPPC2P2, RP11-277I20.2, RPL3P6, CTD-2008O4.1,
RBM15, RNF123, H2AC21, DHX58, H2AC4, HSBP1P1, CYP2S1, RPS3AP42, AP000857.2, REC114, OR3D1P, RPS26P5, AC083875.2, AL358113.1, KCNJ8, TKT, EVC2, WDR81, FAM53C, ZSCAN12, RP4-777G9.1, CLMN, CHCHD4P5, PPP1R37, H3C12,
CHCHD2P11, FBXO38, IPO8P1, MTRNR2L1, HLA-Z, RPS3AP44, ELOBP4, PRTG, SLC43A1, DHX35, H1-5, RP11-410C4.2, AC093084.1, TSPAN6, H2AC15, SLC25A47P1, KCNJ13, EIF4B, RP11-3K24.3, RP11-673D15.7, PEX10, HPR, H4C5, EIF4E2P1, TLE1P1,
RIMBP3C, RP11-113A11.1, EIF1AD, ZNF460, GUSBP4, AC007790.4, RP11-170N16.2, SNRPGP18, TMEM14EP, H2AC13, RP11-467J12.3, HS1BP3, AC005086.3, TAS2R43, FAM133CP, KRT18P31, TAS2R9, RP11-687F6.4, CYP2T1P, H3C3, TBCC, RHOBTB3, TRAPPC12, MDM2, H4C16
